Organism: Homo sapiens
Source: Probes & Drugs

Targets (6):
- DUSP3 (dual specificity phosphatase 3): biochemical pActivity 5.03
- GLRA1 (glycine receptor alpha 1): cellular pActivity 5.92
- PTPN1 (protein tyrosine phosphatase non-receptor type 1): biochemical pActivity 5.15
- GLRA3 (glycine receptor alpha 3): antagonist; cellular pActivity 5.16
- PTPRC (protein tyrosine phosphatase receptor type C): biochemical pActivity 5.05
- PTPN2 (protein tyrosine phosphatase non-receptor type 2): biochemical pActivity 5.43

Compound: (12E,20Z,18S)-8-hydroxyvariabilin
